Disease: Low-set, posteriorly rotated ears
Species: Homo sapiens
Database: DisGeNET, all sources
UMLS: C1857486
Class: Finding

Score 0.1 to 0.3 (223):
ACTG2, ACAN, ALX3, RERE, ATRX, BBS1, BBS2, BBS4, BRAF, BUB1, BUB1B, COL1A1, COL2A1, CTNND2, DHCR7, DHCR24, DHODH, SLC26A2, EDN1, ELN, ERCC1, ERF, EXT1, EZH2, GPC4,
FGD1, FGFR1, FGFR2, FLI1, GABRD, GBA1, GPC3, GLE1, GLI3, GNAI3, GTF2I, HBA1, HBA2, HOXD13, HRAS, HSPG2, INSR, KRAS, LETM1, LFNG, LIG4, LIMK1, KMT2A, MVK, MYH3,
NF1, NPHP1, NRAS, ROR2, OCRL, OTX2, PDE6D, PEX1, PEX6, PEX10, PEX12, PEX13, PEX14, PKHD1, PLCB4, PRRX1, PPM1B, PPP1CB, MAP2K1, MAP2K2, PTPN11, PEX19, PEX2, PEX5, RAD21,
RAF1, RASA2, RFC2, RIT1, RMRP, RPL5, RRAS, SKI, SLC3A1, SOS1, SOS2, SRY, TBCE, TFAP2A, TRPS1, UMPS, CLIP2, NSD2, NELFA, BRPF1, KAT6A, SHOC2, ALX1, MKKS, LZTR1,
USP9X, RBM10, SMC1A, NAA10, OFD1, PEX3, KCNAB2, EED, PEX11B, BAZ1B, SEMA5A, SMC3, BUB3, TRIP13, PLAA, COG1, RECQL4, PEX16, GTF2IRD1, PREPL, CEP57, SEMA3E, KIAA0586, KIAA0753, RBM8A,
CD96, SF3B4, DLL3, TBR1, RAI1, SDCCAG8, PNPLA6, MAPRE2, IFT27, MRAS, RAB3GAP1, RAB18, TRIM32, ZNF423, RPGRIP1L, GRIP1, TGDS, SUZ12, KAT6B, PIGN, RAB3GAP2, NIPBL, RTTN, TCTN3, IFT172,
TBL2, B9D1, BBS9, SLC25A24, WDPCP, TMEM216, TMEM138, TMCO1, LZTFL1, AHI1, BCOR, NSUN2, MKS1, CEP55, SETD5, BBS7, CHD7, PEX26, FRMD4A, ERMARD, HDAC8, KLHL7, INPP5E, RPGRIP1, ARID1B,
CC2D2A, TRPV4, PRDM16, SMOC1, XYLT1, NSD1, NXN, TMEM237, CPLANE1, TMEM231, DYNC2H1, BBS10, CAMKMT, CSPP1, TCTN2, FRAS1, CEP290, B9D2, ASXL3, ITCH, ARL6, UTP23, TMEM107, HES7, TMEM67,
BBIP1, CEP41, TTC8, CANT1, TBC1D20, BBS5, RIPPLY2, A2ML1, B3GLCT, MESP2, CEP120, CFAP418, SPRED1, BBS12, ARID2, DZIP1L, TUBB, HYLS1, UNC80, FAM149B1, FREM2, KIF7, DIPK1A
